Organism: Homo sapiens
Source: Enrichr library Rare Diseases AutoRIF Gene Lists
Set type: genes associated with a disease
Resource: https://amp.pharm.mssm.edu/geneshot/

Genes (64):
- ACTA1 (actin alpha 1, skeletal muscle)
- ACTA2 (actin alpha 2, smooth muscle)
- ACTN1 (actinin alpha 1)
- ACTN2 (actinin alpha 2)
- AFM (afamin)
- APOA2 (apolipoprotein A2)
- ARC (activity regulated cytoskeleton associated protein)
- BICD2 (BICD cargo adaptor 2)
- BIN1 (bridging integrator 1)
- CA2 (carbonic anhydrase 2)
- CAPS (calcyphosine)
- CCT5 (chaperonin containing TCP1 subunit 5)
- CD4 (CD4 molecule)
- CFL2 (cofilin 2)
- COIL (coilin)
- DMD (dystrophin)
- DMPK (DM1 protein kinase)
- DNM2 (dynamin 2)
- FBXO30 (F-box protein 30)
- GADD45A (growth arrest and DNA damage inducible alpha)
- GAN (gigaxonin)
- GJB6 (gap junction protein beta 6)
- GPI (glucose-6-phosphate isomerase)
- HDAC5 (histone deacetylase 5)
- KBTBD13 (kelch repeat and BTB domain containing 13)
- KLHL40 (kelch like family member 40)
- MAK (male germ cell associated kinase)
- MAL (mal, T cell differentiation protein (MAL blood group))
- MCOLN1 (mucolipin TRP cation channel 1)
- MID1 (midline 1)
- MTM1 (myotubularin 1)
- MYC (MYC proto-oncogene, bHLH transcription factor)
- MYOT (myotilin)
- MYPN (myopalladin)
- NANOG (Nanog homeobox)
- NEB (nebulin)
- NRM (nurim)
- NTRK1 (neurotrophic receptor tyrosine kinase 1)
- PALM (paralemmin)
- PRKN (parkin RBR E3 ubiquitin protein ligase)
- RAN (RAN, member RAS oncogene family)
- RYR1 (ryanodine receptor 1)
- RYR2 (ryanodine receptor 2)
- RYR3 (ryanodine receptor 3)
- SCT (secretin)
- SELENON (selenoprotein N)
- SMN1 (survival of motor neuron 1, telomeric)
- STAM (signal transducing adaptor molecule)
- TCAP (titin-cap)
- TG (thyroglobulin)
- TMOD1 (tropomodulin 1)
- TNNI2 (troponin I2, fast skeletal type)
- TNNT1 (troponin T1, slow skeletal type)
- TNNT3 (troponin T3, fast skeletal type)
- TPM1 (tropomyosin 1)
- TPM2 (tropomyosin 2)
- TPM3 (tropomyosin 3)
- TPM4 (tropomyosin 4)
- TTN (titin)
- TYR (tyrosinase)
- VCL (vinculin)
- VIM (vimentin)
- WASL (WASP like actin nucleation promoting factor)
- ZYX (zyxin)

Gene set: Nemaline myopathy 1
